# normal meiotic sister chromatid cohesion during meiotic prophase I

Organism: Schizosaccharomyces pombe
Source: PomBase single-locus phenotype annotations

A cellular process phenotype in which cohesion between sister chromatids is normal (i.e. indistinguishable from wild type) during prophase of the first meiotic nuclear division.

Genes whose perturbation gives this phenotype (4):
- cds1 (replication checkpoint kinase cds1): cds1delta (deletion, microscopy) PMID:34851403
- rec10 (meiotic recombination protein Rec10): rec10delta (deletion, microscopy) PMID:12665553
- rec8 (meiotic cohesin complex kleisin subunit Rec8): rec8-RDRD (amino_acid_mutation, Not assayed or wild type, microscopy) PMID:14532136
- swi6 (heterochromatin (HP1) family chromodomain protein Swi6): swi6delta (deletion, microscopy) PMID:34851403

Identifier: FYPO:0003613
Synonyms: normal sister chromatid cohesion during meiotic prophase I
Parent terms: is a normal meiotic sister chromatid cohesion
